Organism: Homo sapiens
Source: Gene Ontology annotations
Aspect: biological process
Evidence codes: IBA biological aspect of ancestor; IDA direct assay; IEA electronic annotation; IMP mutant phenotype; TAS traceable author statement

Genes annotated directly (12):
- CYLD (CYLD lysine 63 deubiquitinase): involved in, IDA PMID:26997266; IDA PMID:27458237; IDA PMID:27591049; TAS
- HIPK1 (homeodomain interacting protein kinase 1): involved in, IDA PMID:15701637
- OTULIN (OTU deubiquitinase with linear linkage specificity): involved in, IDA PMID:26997266; IBA; IEA
- PYCARD (PYD and CARD domain containing): involved in, IMP PMID:14730312; IEA
- PYDC1 (pyrin domain containing 1): involved in, IEA
- SHARPIN (SHANK associated RH domain interactor): involved in, IDA PMID:21455173; IEA
- SPATA2 (spermatogenesis associated 2): involved in, IDA PMID:27307491; IDA PMID:27458237; IDA PMID:27545878; IDA PMID:27591049; 2 more
- SPHK1 (sphingosine kinase 1): involved in, IDA PMID:20577214
- SYK (spleen associated tyrosine kinase): involved in, IMP PMID:19151749
- TMC8 (transmembrane channel like 8): involved in, IMP (part of negative regulation of canonical NF-kappaB signal transduction) PMID:23429285
- TRIM27 (tripartite motif containing 27): involved in, IDA PMID:24144979
- USP7 (ubiquitin specific peptidase 7): involved in, IDA PMID:24144979

Genes annotated directly: involved in, TAS (8):
ULK1, CASP8, SPPL2B, MAPKAPK2, TNFAIP3, IKBKB, SPPL2A, MIB2

Complexes and other annotated entities (1):
- USP7-TRIM27 ubiquitinase/deubiquitinase complex: involved in, IDA PMID:24144979

Further genes annotated to more specific terms (50):
BIRC8 GSTP1 ZNF675 PTPN2 NR1H4 NRDC ANXA4 CASP4 MIR125B1 MIR1246 MIR24-1 GAS6 MIR27B XIAP CDK5R1 CCDC3 NLRP2B CPNE1 TAX1BP1 CARD16 PRKN PELI3 ADAM10 LAPTM5 UBE2K
NAIP TRAF2 PPP2CB TRIM32 HSPA1B GPS2 CARD8 RFFL ADAM17 APOA1 MMP8 MIR21 BIRC7 HSPA1A RIPK1 CASP1 MIR130A NOL3 DICER1 TRAIP H2BC11 F2RL1 ADIPOQ MIR152 PYDC2

GO term: regulation of tumor necrosis factor-mediated signaling pathway
Any process that modulates the rate or extent of the tumor necrosis factor-mediated signaling pathway. The tumor necrosis factor-mediated signaling pathway is the series of molecular signals generated as a consequence of tumor necrosis factor binding to a cell surface receptor.
Identifier: GO:0010803
Synonyms: regulation of TNF signaling; regulation of TNF-mediated signaling pathway; regulation of tumor necrosis factor-mediated signalling pathway
Parent terms: is a regulation of cytokine-mediated signaling pathway
Regulates: regulates tumor necrosis factor-mediated signaling pathway
Child terms with annotated genes: negative regulation of tumor necrosis factor-mediated signaling pathway (34); positive regulation of tumor necrosis factor-mediated signaling pathway (17)
